# FACT complex

Organism: Drosophila melanogaster
Source: Gene Ontology annotations
Aspect: cellular component
Evidence codes: IBA biological aspect of ancestor; IDA direct assay; IEA electronic annotation; IPI physical interaction

A histone chaperone complex that facilitates nucleosome disassembly and reassembly upon DNA or RNA polymerase passage.

Genes annotated directly (2):
- dre4 (dre4): part of, IDA PMID:19605348; IPI PMID:19605348; IDA PMID:20889714; IDA PMID:31242411; 2 more
- Ssrp (Structure specific recognition protein): part of, IDA PMID:19605348; IPI PMID:19605348; IDA PMID:20889714; IDA PMID:31242411; 1 more

Identifier: GO:0035101
Synonyms: Facilitates chromatin transcription complex
Parent terms: is a transcription elongation factor complex; part of chromatin
